Organism: Homo sapiens
Source: miEAA, miRWalk GO mature

microRNAs (4):
- hsa-miR-192-5p
- hsa-miR-409-3p
- hsa-miR-215-5p
- hsa-miR-335-5p

microRNA set: GO0006651 diacylglycerol biosynthetic process
